CHURC1 (Homo sapiens): relations recorded in curated interaction databases

CHURC1 interacts with ACTR2 (IntAct/BioGRID) [PMID 24981860, 26496610, 33961781, 35271311]; ACTR3 (BioGRID) [PMID 24981860, 33961781]; ACTR3B (IntAct/BioGRID) [PMID 24981860, 28514442, 33961781]; APP (BioGRID) [PMID 21832049]; ARPC1A (BioGRID) [PMID 24981860]; ARPC1B (BioGRID) [PMID 24981860]; ARPC2 (BioGRID) [PMID 24981860]; ARPC3 (BioGRID) [PMID 24981860, 35271311]; ARPC4 (IntAct/BioGRID) [PMID 24981860]; ARPC5 (BioGRID) [PMID 24981860]; ARPC5L (BioGRID) [PMID 24981860]; CUL3 (BioGRID) [PMID 35563538]; GLRX (BioGRID) [PMID 33961781]; MTMR14 (BioGRID) [PMID 33961781]; NMT1 (BioGRID) [PMID 33961781]; NMT2 (BioGRID) [PMID 33961781]; SERTAD1 (IntAct/BioGRID) [PMID 20211142]; UBB (BioGRID) [PMID 33961781]; ZBTB9 (IntAct/BioGRID) [PMID 20211142]; ZNF581 (IntAct/BioGRID) [PMID 32296183].